Cystitis
Homo sapiens, Harmonizome dataset DisGeNET Gene-Disease Associations

Link: https://www.disgenet.org/browser/0/1/0/C0810320
Set type: disease
Association: gene-disease associations curated from genetic association studies
Measurement: genetic association by data aggregation from genome-wide association and other genetic association studies

Genes (142):
SQSTM1, MUC5AC, SFXN1, IL18, PIK3CA, LAMTOR2, UPRT, RASSF1, SLC2A1, PTX3, IL10, CSF3, CDK2AP2, POMC, CENPV, IFNG, CREB1, MBL2, OCLN, SOD2, HPX, CX3CR1, PRTN3, SOD1, SLC32A1,
PRKAA2, BDNF, STIP1, CBLIF, SYF2, VIP, IL15, CXCR1, IL2, RELA, HTRA1, PIK3CD, TNF, TLR9, CXCL9, PAWR, CCND1, SYT1, IMMP1L, CCL2, TLR5, MZB1, CCND2, TP53, PIEZO1,
ISG15, PIK3CG, PTGS2, NAIP, PRDX6, RRM2, IL33, UPK2, TRPA1, WNK1, TERT, SLC22A3, IL17A, PRKAB1, PIK3CB, REG3G, IMPA1, TAT, EMP1, ADCYAP1R1, IL4, SF3B6, EGFR, NRG1, NBAS,
CXCL1, CX3CL1, SCN7A, ESR2, TNFRSF1A, RELB, CAMP, CXCL12, TRPV1, CNR2, ITGA6, MPO, TLR4, CTH, F2RL1, TRPV4, LTA, IFIT3, ERBB2, IGF2BP1, ITGB4, PTGER4, GORASP1, SUMF2, PRKAA1,
CD274, ARHGEF5, AIF1, IREB2, TACR1, CXCL10, NOP53, CAT, POU5F1, MUC2, CASP8, KDM6B, ALOX5, IL1B, IL11, RPP14, F2RL3, SUB1, OGA, CDKN2A, SLC8A1, HM13, MT-CO2, IL6, NGF,
SERPINB2, ACHE, VEGFA, NGFR, CDX2, TLR7, SERPINE1, MIF, ADCYAP1, S100A9, MUC1, TAC1, KDR, AMBP, NAGLU, ITIH4, FST
